positive regulation of synaptic transmission (GO:0050806)
Caenorhabditis elegans, WormEnrichr library GO Biological Process 2018

Set type: genes annotated to a Gene Ontology biological process

Genes (22):
- casy-1 (Calsyntenin C-terminal domain-containing protein;Secreted calsyntenin-1)
- daf-16 (Forkhead box protein O)
- daf-2 (Insulin-like receptor subunit beta;Protein kinase domain-containing protein;receptor protein-tyrosine kinase)
- dyb-1 (Dystrobrevin-1)
- dys-1 (Dystrophin;Dystrophin-1)
- fsn-1 (F-box/SPRY domain-containing protein 1)
- hlh-17 (Helix-loop-helix protein 17)
- ida-1 (Receptor-type tyrosine-protein phosphatase-like ida-1)
- inpp-1 (Inositol polyphosphate-related phosphatase domain-containing protein)
- mec-15 (F-box/WD repeat-containing protein mec-15)
- nca-2 (Ion transport domain-containing protein)
- ric-3 (Resistance to inhibitors of cholinesterase protein 3)
- slo-2 (RCK N-terminal domain-containing protein)
- sol-1 (Suppressor of lurcher protein 1)
- sol-2 (CUB domain-containing protein)
- stg-1 (STarGazin (mammalian calcium channel) homolog)
- stg-2 (STarGazin (mammalian calcium channel) homolog)
- unc-10 (Rab-3-interacting molecule unc-10)
- unc-18 (Acetylcholine regulator unc-18)
- unc-26 (Synaptojanin)
- unc-75 (RRM domain-containing protein)
- unc-77 (Sodium leak channel NALCN)
